GO0030288 outer membrane bounded periplasmic space
Rattus norvegicus, miEAA, miRWalk GO mature

microRNAs (1):
- rno-miR-132-3p
